# ZNF3 (zinc finger protein 3)

Organism: Homo sapiens
Source: ChEA3 tissue library, urinary
Content: genes co-expressed with the factor in samples of this tissue

Co-expressed genes (300):
ZNF286A, KNOP1, NARF, EXOSC8, TGIF2, NASP, ZNF738, CCDC77, NSMCE2, ZNF195, SRSF12, RPAIN, ZNF16, YPEL1, OSGEP, NAP1L1, STMN1, CHEK1, MTF2, ZKSCAN5, TMEM221, IGDCC3, ELP2, SELENOV, CEP95,
MAGED4B, TAF11, UPF3A, RBBP4, ZSCAN9, RPS27P25, TTF1, TMSB15B, RBM4, RCN2, LUC7L, LSM8, HDAC2, SRSF3, FZD3, GDF11, RP11-382A20.3, P3H4, PRTG, RRP7BP, COA1, HSDL1, CCT6A3P, CEP78, WDR54,
CECR2, TMSB15A, TEX10, SART3, RPS15A, ZNF250, FAM133B, E2F5, DPYSL4, METTL16, SMARCC1, COL9A1, MEX3A, CRIPTOP7, ZSCAN2, EXOSC9, IFT27, BUD23, ARID3B, SMARCE1, ZNF74, NKAPD1, CHD7, CENPV, NGDN,
MAGOHB, UBE2I, KIF22, DPF2, RCOR2, ZNF251, ZSWIM7, NAA16, CTPS2, POLG2, SINHCAF, CAVIN4, TEKT3, ACVR2B, FUS, COPG2, MSH6, RPL14, ZDHHC8BP, CPSF4, RNF216P1, UTP6, CHRNA3, PPP2R3B, CFAP263,
RPUSD4, LUC7L3, RDM1, BOD1, DKKL1, NUDCD2, RPL23, TEFM, MDK, AARSD1, ABI2, KCNN1, CPAP, KDM1A, NONO, TUBD1, SOX4, ZNF202, CCNB1IP1, SECISBP2, CEP41, KDM2B, C20orf96, ZNF84, SPSB4,
HAUS1, METTL2A, TTC19, ZC4H2, CHEK2, COL26A1, METTL3, DDX55, TRIM24, PHF14, CCDC74A, HAUS8, PRELID3A, DDX52, LYRM4, GINS2, RAE1, CEP57, NPIPB6, EFNB3, LSM5, ZNHIT3, LYPD1, TADA2A, MIS12,
NSUN5P2, ZNF300, RNPS1, CIB2, GOLGA2P7, NFATC2IP, DCAF16, ZNF286B, SSBP1, HMGXB4, PNN, DPH5, ZRANB3, NAP1L4, RRP8, CNTNAP2, TCF7L1, POLR1C, DTYMK, SFPQ, HIKESHI, TDP1, EIF3M, CKS2, VASH2,
RBMX2, SRP19, TTYH1, SRSF10, DPH7, TMEM170A, SUV39H2, C6orf118, FAM161A, MARCKSL1, SALL4, EIF3F, SMARCD1, RAD51, GINS1, RPP30, EZH2, TUBB2B, SHISA2, CDO1, EWSR1, ART5, ZNF714, ZNF121, SUMO2,
ZNF786, ACRV1, FAM204A, DSN1, HNRNPC, CCDC138, CBX3, ATAT1, CNOT10, MACROH2A2, PIF1, NUP85, PLEKHG4B, PIMREG, TATDN1, ABCD4, SMU1, ZNF425, AURKB, UPF3B, ZRSR2, KCNAB3, HELLS, FLVCR1, CCDC59,
H2BW2, SLF1, VCPKMT, NEK3, ZMAT4, ZNF232, SNRPF, BEX1, AP4M1, SFSWAP, MATR3, RAD54B, DNAJC18, SCG5, C8orf76, PTCD3, SAFB, PSIP1, DNAJB6, PSMA2, CBX1, TOP3A, DIABLO, RP13-395E19.4, RPS3A,
ZNF326, EXOSC2, COMMD4, SEC11A, TRIM45, HMGB1, PHF21B, PAFAH1B3, ZNF397, CENPH, RABL2B, PTTG1, RTF1, MBTD1, ANKRD16, CERS5, RND2, PDCD7, FOXRED1, ZNF48, SDHAF4, NUSAP1, SRSF4, ANAPC7, CWF19L1,
HNRNPR, THG1L, PGBD1, ACTL6B, CADM1, DNAJC5G, TCAF1, ITGAE, KMT5C, CBX2, YAE1, PRR3, ILF3, C12orf43, C1orf35, PRPSAP2, ALKBH2, COIL, SETD6, SRRD, MRPL48, EEF1AKMT2, MTBP, LRRIQ1, NAA15
